GO term: embryonic cleavage
Species: Rattus norvegicus
Database: Gene Ontology annotations
Description: The first few specialized divisions of an activated animal egg.
Identifier: GO:0040016
Parent terms: is a cell division; part of embryo development
Aspect: biological process
Evidence codes: IBA biological aspect of ancestor; IEA electronic annotation; ISO sequence orthology; ISS sequence or structural similarity

Genes annotated directly (5):
- Cul3 (cullin 3): involved in, ISS; IEA; ISO
- Gdf9 (growth differentiation factor 9): involved in, ISO
- Nr5a2 (nuclear receptor subfamily 5, group A, member 2): involved in, ISS; ISO
- Padi6 (peptidyl arginine deiminase 6): involved in, IEA; ISO
- Rhoa (ras homolog family member A): involved in, ISO

Genes annotated directly: acts upstream of or within, ISO (7):
- Ercc2 (ERCC excision repair 2, TFIIH core complex helicase subunit)
- Top2a (DNA topoisomerase II alpha)
- Dppa3l4 (developmental pluripotency associated 3 like 4)
- Top1 (DNA topoisomerase I)
- Dppa3l2 (developmental pluripotency associated 3 like 2)
- Tpra1 (transmembrane protein adipocyte associated 1)
- Pik3cb (phosphatidylinositol-4,5-bisphosphate 3-kinase, catalytic subunit beta)

Genes annotated directly: acts upstream of or within, ISO | involved in, IBA (4):
- Dppa3 (developmental pluripotency-associated 3)
- LOC120096627 (developmental pluripotency-associated protein 3-like)
- LOC120096971 (developmental pluripotency-associated protein 3-like)
- LOC134486429 (developmental pluripotency-associated protein 3)
